Occipital myelomeningocele
Homo sapiens, Enrichr library DisGeNET

Set type: genes associated with a disease
Resource: https://www.disgenet.org

Genes (9):
ARVCF, COMT, GP1BB, HIRA, JMJD1C, RREB1, SEC24C, TBX1, UFD1
